# TSC22D4

Organism: Homo sapiens
Source: miEAA, miRTarBase mature

microRNAs (9):
- hsa-miR-186-3p
- hsa-miR-455-3p
- hsa-miR-548an
- hsa-miR-7-5p
- hsa-miR-4323
- hsa-miR-124-3p
- hsa-miR-5699-5p
- hsa-miR-22-3p
- hsa-miR-5582-5p
